Gene list: factorrelated
Species: Homo sapiens
Database: Harmonizome dataset GeneRIF Biological Term Annotations
Set type: biological term
Association: gene-biological term associations from literature-supported statements describing functions of genes
Measurement: association by literature curation

Genes (32):
ARFRP1, BCL2, C1QTNF12, C1QTNF7, CASP8, CCN2, CFLAR, DDIT3, DIABLO, EBF2, EGFR, FADD, FAS, GSK3B, HDAC1, HDAC2, HDGFL3, IFNG, MADD, MMP9, MTDH, NFKB1, PACS2, PEA15, TGM2,
TNF, TNFRSF10A, TNFRSF10B, TNFRSF10D, TNFRSF11B, TNFSF10, TNFSF13B
